# membrane fission

Organism: Canis lupus familiaris
Source: Gene Ontology annotations
Aspect: biological process
Evidence codes: IBA biological aspect of ancestor; IEA electronic annotation

A process that is carried out at the cellular level which results in the separation of a single continuous membrane into two membranes.

Genes annotated directly (1):
- TMCC1 (transmembrane and coiled-coil domain family 1): involved in, IBA; IEA

Genes annotated directly: involved in, IEA (5):
CHMP2A, CHMP3, CORO1C, SPAST, VPS4A

Further genes annotated to more specific terms (2):
SLC25A46, QTRT1

Identifier: GO:0090148
Synonyms: membrane scission
Parent terms: is a membrane organization
Child terms with annotated genes: mitochondrial membrane fission (1); vesicle scission (1)
